# CLPX

Organism: Homo sapiens
Source: miEAA, NPInter mature

microRNAs (44):
hsa-miR-10b-3p, hsa-miR-1183, hsa-miR-1277-3p, hsa-miR-1284, hsa-miR-1294, hsa-miR-1303, hsa-miR-144-3p, hsa-miR-145-3p, hsa-miR-146a-3p, hsa-miR-151a-3p, hsa-miR-2115-3p, hsa-miR-217-5p, hsa-miR-29a-3p, hsa-miR-29a-5p, hsa-miR-29b-2-5p, hsa-miR-300, hsa-miR-3074-3p, hsa-miR-30a-3p, hsa-miR-30b-3p, hsa-miR-30c-1-3p, hsa-miR-30d-3p, hsa-miR-30e-3p, hsa-miR-361-3p, hsa-miR-365a-3p, hsa-miR-365b-3p,
hsa-miR-371a-3p, hsa-miR-372-3p, hsa-miR-373-3p, hsa-miR-4256, hsa-miR-4275, hsa-miR-4279, hsa-miR-4320, hsa-miR-433-3p, hsa-miR-5195-3p, hsa-miR-532-3p, hsa-miR-591, hsa-miR-629-3p, hsa-miR-640, hsa-miR-655-3p, hsa-miR-889-3p, hsa-miR-942-5p, hsa-miR-943, hsa-miR-944, hsa-miR-96-3p
